# inviable after spore germination, without cell division

Organism: Schizosaccharomyces pombe
Source: PomBase single-locus phenotype annotations
Further genes annotated only to more specific terms: 465

A phenotype in which a spore germinates to produce a cell that dies without completing cell division.

Genes whose perturbation gives this phenotype (39):
- mge1 (GrpE domain-containing chaperone mge1): mge1delta (deletion, microscopy) PMID:23697806
- mal2 (kinetochore protein mal2): mal2delta (deletion, microscopy) PMID:8887647
- ubc4 (ubiquitin-conjugating enzyme Ubc4): ubc4delta (deletion, microscopy) PMID:23697806
- mor2 (morphogenesis protein Mor2): mor2delta (deletion, microscopy) PMID:12234926
- rpb1 (DNA-directed RNA polymerase II subunit Rpb1): rpb1-CTD-S5A (amino_acid_mutation, Not assayed or wild type, microscopy) PMID:20605454
- slp1 (ubiquitin ligase Slp1): slp1delta (deletion, microscopy) PMID:23697806
- gpi10 (pig-B family GPI synthesis protein): gpi10delta (deletion, microscopy) PMID:23697806
- suc22 (ribonucleotide reductase small subunit Suc22): suc22::ura4+ (disruption, Null, microscopy) PMID:8479429
- rft1 (Man5GlcNac2-PP-Dol translocation protein Rft1): rft1delta (deletion, microscopy) PMID:23697806
- suc1 (cyclin-dependent protein kinase regulatory subunit Suc1): suc1::leu (disruption, Not assayed or wild type, microscopy) PMID:3031478
- erg7 (lanosterol synthase Erg7): erg7delta (deletion, microscopy) PMID:23697806
- phf1 (PHD finger domain-containing protein Phf1): phf1delta (deletion, microscopy) PMID:23697806
- prp45 (mRNA splicing protein Prp45): prp45delta (deletion, microscopy) PMID:23697806
- tif313 (translation initiation factor eIF3m): tif313delta (deletion, microscopy) PMID:23697806
- dhp1 (5'-3' exoribonuclease Dhp1): dhp1delta (deletion, microscopy) PMID:8190062
- spg1 (GTPase Spg1): spg1delta (deletion, microscopy) PMID:9203579
- adk1 (adenylate kinase Adk1): adk1delta (deletion, microscopy) PMID:23697806
- sec26 (coatomer beta subunit Sec26): sec26delta (deletion, microscopy) PMID:23697806
- mrd1 (RNA-binding protein Mrd1): mrd1delta (deletion, microscopy) PMID:23697806
- zpr1 (EF-1 alpha-binding zinc finger protein Zpr1): zpr1delta (deletion, microscopy) PMID:23697806
- pob1 (Boi family protein): pob1delta (deletion, microscopy) PMID:10436025
- tor2 (TORC1 serine/threonine protein kinase Tor2): tor2delta (deletion, cell growth assay) PMID:11096119
- trz1 (3' tRNA-processing endonuclease tRNAse Z L2 Trz1): trz1delta (deletion, microscopy) PMID:23697806
- cti1 (Cut3-interacting exosome subunit Cti1): cti1delta (deletion, microscopy) PMID:15148393
- erg11 (sterol 14-demethylase): erg11delta (deletion, microscopy) PMID:23697806
- stt3 (oligosaccharyltransferase subunit Stt3): stt3delta (deletion, microscopy) PMID:23697806
- red5 (zinc finger CCCH domain-containing protein): red5delta (deletion, microscopy) PMID:23697806
- nup45 (FG-nucleoporin Nup45): nup45delta (deletion, microscopy) PMID:15116432
- cdc42 (Rho family GTPase Cdc42): cdc42delta (deletion, microscopy) PMID:23697806
- rae1 (nucleoporin Rae1): rae1delta (deletion, cell growth assay) PMID:7706287
- peg1 (CLASP family microtubule-associated protein): peg1delta (deletion, microscopy) PMID:18061564
- cnd3 (condensin complex non-SMC subunit Cnd3): cnd3::ura4+ (disruption, Not assayed or wild type, cell growth assay) PMID:10485849
- cnd1 (condensin complex non-SMC subunit Cnd1): cnd1::ura4+ (disruption, Not assayed or wild type, cell growth assay) PMID:10485849
- cft2 (mRNA processing protein Cft2): cft2delta (deletion, microscopy) PMID:23697806
- ndc80 (protein Ndc80): ndc80delta (deletion, microscopy) PMID:23697806
- cnd2 (condensin complex non-SMC subunit Cnd2): cnd2::ura4+ (disruption, Not assayed or wild type, cell growth assay) PMID:10485849
- nuc1 (DNA-directed RNA polymerase I core subunit Nuc1): nuc1delta (deletion, microscopy) PMID:2537310
- spb4 (ATP-dependent RNA helicase Spb4): spb4delta (deletion, microscopy) PMID:23697806
- nsp1 (nucleoporin Nsp1): nsp1delta (deletion, microscopy) PMID:15116432

Identifier: FYPO:0001991
Synonyms: inviable after spore germination, no cell division; inviable following spore germination, without cell division; inviable germinated spore, without cell division; lethal after spore germination, without cell division
Parent terms: is a inviable after spore germination
Child terms with annotated genes: inviable after spore germination, without cell division, with normal germ tube morphology (303); inviable after spore germination, without cell division, with abnormal germ tube morphology (155); inviable after spore germination, without cell division, cell cycle arrest (20); inviable after spore germination, without cell division, septated cells with abnormal cell shape (6); inviable after spore germination, without cell division, spheroid cell (1); inviable after spore germination, without cell division, swollen binucleate cell with central constriction (3); inviable after spore germination, without cell division, small cell (2); inviable after spore germination, without cell division, abnormal septum morphology (4); inviable after spore germination, without cell division, normal septum morphology (1); inviable after spore germination, without cell division, with abnormal cell morphology and abnormal actin cortical patch localization (1); inviable after spore germination, without cell division, elongated cell (75); inviable after spore germination, without cell division, lysed cell (2); inviable after spore germination, before germ tube formation (4)
